# glycoprotein transport

Organism: Mus musculus
Source: Gene Ontology annotations
Aspect: biological process
Evidence codes: IEA electronic annotation; ISO sequence orthology

The directed movement of a glycoprotein, a protein that contains covalently bound glycose (i.e. monosaccharide) residues, into, out of or within a cell, or between cells, by means of some agent such as a transporter or pore.

Genes annotated directly (3):
- Guk1 (guanylate kinase 1): involved in, ISO
- Abcg1 (ATP binding cassette subfamily G member 1): involved in, IEA; ISO
- Vldlr (very low density lipoprotein receptor): involved in, ISO

Identifier: GO:0034436
Parent terms: is a protein transport; is a carbohydrate derivative transport
